Islet cells, Islets
Homo sapiens, singleCellBase

Subtypes: Islet acinar-like cell; Alpha sub1; Alpha sub2; Alpha sub3; Islet alpha cells; Islet beta cells; Islet delta cells; Islet gamma cells
Papers: Single-cell RNA-seq with spike-in cells enables accurate quantification of cell-specific drug effects in pancreatic islets | Gene Signature of Proliferating Human Pancreatic alpha Cells | Diabetes relief in Mouse by glucose-sensing insulin-secreting Human alpha-cells
Tissue: Islets

Markers, PMID 32375897 (7):
GCG IAPP INS PPY REG1A SST TTR

Markers, PMID 32375897 (1):
- REG1A (regenerating family member 1 alpha)

Markers, PMID 30010845 (26):
ASPH, ATP6AP2, CD164, CFC1, CPE, EPCAM, HMGB3, HSPA5, HSPB1, IGFBP7, ITM2B, LAPTM4B, MYDGF, PDIA3, PDK4, PLCE1, PRDX4, SCG2, SDF2L1, SERPI1, SERPINE2, SMOC1, TUBA1A, TUSC3, VGF,
XBP1

Markers, PMID 30010845 (5):
IAPP, RPL9, RBP4, SST, INS

Markers, PMID 30010845 (4):
- CDK1 (cyclin dependent kinase 1)
- MKI67 (marker of proliferation Ki-67)
- RRM2 (ribonucleotide reductase regulatory subunit M2)
- TOP2A (DNA topoisomerase II alpha)

Markers, PMID 32375897 (2):
GCG TTR

Markers, PMID 30760930 (7):
- ADCYAP1 (adenylate cyclase activating polypeptide 1)
- INS (insulin)
- MAFA (MAF bZIP transcription factor A)
- PFKFB2 (6-phosphofructo-2-kinase/fructose-2,6-biphosphatase 2)
- PSCK1
- RBP1 (retinol binding protein 1)
- SIX3 (SIX homeobox 3)

Markers, PMID 32375897 (1):
INS

Markers, PMID 32375897 (1):
SST

Markers, PMID 32375897 (1):
PPY
